Organism: Mus musculus
Source: miEAA, miRPathDB GO Molecular function mature

microRNAs (1):
- mmu-miR-2861

microRNA set: hydrolase activity acting on carbon-nitrogen (but not peptide) bonds
